pretectum
Danio rerio, FishEnrichr library Anatomy GeneRIF Predicted zscore

Set type: genes predicted for the term from their co-expression with genes already linked to it

Genes (26):
mkxa, slit1a, appa, fzd3a, zic3, scube1, tcf7l2, bmp3, stmn2b, zic2a, nrp2b, ntn1b, dpysl3, sim1a, zic1, ctnnb1, slit2, ihhb, rxfp1, agr2, hsp70.3, rac3b, atp6v1h, stmn4, irx3b,
appb
